# decreased epididymal fat pad weight

Organism: Mus musculus (genes given as human orthologs)
Source: Harmonizome dataset MPO Gene-Phenotype Associations
Set type: phenotype
Association: gene-phenotype associations from phenotyping studies of knockout mice
Measurement: association by various assays depending on phenotype

less than average weight of the encapsulated adipose tissue associated with the epididymis (Mammalian Phenotype Ontology, MP_0009289)

Genes (40):
- PLA2G1B (phospholipase A2 group IB)
- RAPGEF3 (Rap guanine nucleotide exchange factor 3)
- CRBN (cereblon)
- HIF1AN (hypoxia inducible factor 1 subunit alpha inhibitor)
- GPD2 (glycerol-3-phosphate dehydrogenase 2)
- NCOA3 (nuclear receptor coactivator 3)
- BCAT2 (branched chain amino acid transaminase 2)
- KMT2B (lysine methyltransferase 2B)
- NR2C2 (nuclear receptor subfamily 2 group C member 2)
- PCK1 (phosphoenolpyruvate carboxykinase 1)
- SERTAD2 (SERTA domain containing 2)
- RCAN2 (regulator of calcineurin 2)
- GHR (growth hormone receptor)
- LPIN1 (lipin 1)
- FFAR3 (free fatty acid receptor 3)
- ANGPTL3 (angiopoietin like 3)
- LIPA (lipase A, lysosomal acid type)
- SLC27A5 (solute carrier family 27 member 5)
- PHF2 (PHD finger protein 2)
- GNAS (GNAS complex locus)
- PLIN1 (perilipin 1)
- VLDLR (very low density lipoprotein receptor)
- AGT (angiotensinogen)
- MSTN (myostatin)
- ACTB (actin beta)
- LGALS12 (galectin 12)
- DUSP1 (dual specificity phosphatase 1)
- TNKS (tankyrase)
- SIRT7 (sirtuin 7)
- ESRRA (estrogen related receptor alpha)
- PLIN2 (perilipin 2)
- PRKAB1 (protein kinase AMP-activated non-catalytic subunit beta 1)
- NR1H4 (nuclear receptor subfamily 1 group H member 4)
- SGMS2 (sphingomyelin synthase 2)
- MLXIPL (MLX interacting protein like)
- PTPN1 (protein tyrosine phosphatase non-receptor type 1)
- SLC5A10 (solute carrier family 5 member 10)
- NPY6RP (neuropeptide Y receptor Y6, pseudogene)
- TLR4 (toll like receptor 4)
- ACOT13 (acyl-CoA thioesterase 13)

Link: http://www.informatics.jax.org/searches/Phat.cgi?id=MP:0009289
